Organism: Schizosaccharomyces pombe
Source: PomBase single-locus phenotype annotations

Genes whose perturbation gives this phenotype (7):
- shk1 (PAK-like kinase Shk1): shk1-K415R (amino_acid_mutation, Not assayed or wild type, microscopy) PMID:14506270
- tip41 (TIP41 type 2a phosphatase regulator Tip41): tip41+ (wild_type, Overexpression, microscopy) PMID:16297994
- tor1 (TORC2 serine/threonine protein kinase Tor1): tor1+ (wild_type, Overexpression, microscopy) PMID:19417002
- cwg2 (geranylgeranyltransferase type 1 beta subunit Cwg2): cwg2-1 (amino_acid_mutation, Not assayed or wild type, microscopy) PMID:8262067
- cka1 (serine/threonine protein kinase Cka1): orb5-19 (unknown, Not assayed or wild type, microscopy) PMID:8187760
- rho2 (Rho family GTPase Rho2): rho2+ (wild_type, Overexpression, microscopy) PMID:9405296
- rho1 (Rho family GTPase Rho1): rho1+ (wild_type, Overexpression, cell growth assay) PMID:10651902

Further genes annotated to more specific terms (2):
- bgs1 (primary septum and spore wall linear 1,3-beta-glucan synthase catalytic subunit Bgs1)
- dri1 (RNA-binding protein involved in heterochromatin assembly Dri1)

Phenotype: inviable spherical vegetative cell
A cell morphology phenotype in which a vegetatively growing cell is inviable, and shaped in the form of a sphere.
Identifier: FYPO:0004104
Synonyms: inviable spherical cell; inviable spherical cell during vegetative growth; lethal; spherical vegetative cell; spherical inviable cell
Parent terms: is a spherical vegetative cell; is a inviable spheroid vegetative cell
Child terms with annotated genes: inviable swollen spherical vegetative cell (1); lysed spherical vegetative cell (1)
